PMC10344744-TCA-14-1980.pdf-5-TP53 TP53
Homo sapiens, Enrichr library Rummagene transcription factors

Study: PMC10344744
Set type: gene sets mined from supplementary tables of open-access papers
Resource: https://rummagene.com/

Genes (16):
- CDKN2A (cyclin dependent kinase inhibitor 2A)
- ALK (ALK receptor tyrosine kinase)
- LRP1B (LDL receptor related protein 1B)
- BCORL1 (BCL6 corepressor like 1)
- STAG2 (STAG2 cohesin complex component)
- BCL10 (BCL10 immune signaling adaptor)
- NOTCH1 (notch receptor 1)
- CUL3 (cullin 3)
- ATR (ATR checkpoint kinase)
- GNAS (GNAS complex locus)
- RECQL4 (RecQ like helicase 4)
- ERCC3 (ERCC excision repair 3, TFIIH core complex helicase subunit)
- ARID1A (AT-rich interaction domain 1A)
- PPM1D (protein phosphatase, Mg2+/Mn2+ dependent 1D)
- TGFBR2 (transforming growth factor beta receptor 2)
- BRAF (B-Raf proto-oncogene, serine/threonine kinase)
